# Cells - EBV-transformed Lymphocytes Female 40-49

Organism: Homo sapiens
Source: Enrichr library GTEx Tissues V8 2023
Set type: genes expressed above or below average in a tissue or tissue sample
Resource: https://gtexportal.org/home/

Up-regulated or higher (100):
- ADGRG5 (adhesion G protein-coupled receptor G5)
- AICDA (activation induced cytidine deaminase)
- APOBEC3G (apolipoprotein B mRNA editing enzyme catalytic subunit 3G)
- ASF1B (anti-silencing function 1B histone chaperone)
- ATAD5 (ATPase family AAA domain containing 5)
- AURKB (aurora kinase B)
- BFSP2 (beaded filament structural protein 2)
- BLM (BLM RecQ like helicase)
- BLNK (B cell linker)
- BORA (BORA aurora kinase A activator)
- BRCA2 (BRCA2 DNA repair associated)
- BTK (Bruton tyrosine kinase)
- BTLA (B and T lymphocyte associated)
- CCL22 (C-C motif chemokine ligand 22)
- CCR8 (C-C motif chemokine receptor 8)
- CD226 (CD226 molecule)
- CD70 (CD70 molecule)
- CD79A (CD79a molecule)
- CD80 (CD80 molecule)
- CD86 (CD86 molecule)
- CENPM (centromere protein M)
- CLEC17A (C-type lectin domain containing 17A)
- CPOX (coproporphyrinogen oxidase)
- CXCR3 (C-X-C motif chemokine receptor 3)
- DEPDC1B (DEP domain containing 1B)
- DNA2 (DNA replication helicase/nuclease 2)
- DTL (denticleless E3 ubiquitin protein ligase adapter)
- EAF2 (ELL associated factor 2)
- EED (embryonic ectoderm development)
- ESCO2 (establishment of sister chromatid cohesion N-acetyltransferase 2)
- FAM111B (FAM111 trypsin like peptidase B)
- FCER2 (Fc epsilon receptor II)
- FCRLA (Fc receptor like A)
- FEN1 (flap structure-specific endonuclease 1)
- GINS2 (GINS complex subunit 2)
- GPR15 (G protein-coupled receptor 15)
- GPR55 (G protein-coupled receptor 55)
- HELLS (helicase, lymphoid specific)
- HMX2 (H6 family homeobox 2)
- HMX3 (H6 family homeobox 3)
- HVCN1 (hydrogen voltage gated channel 1)
- IFI44L (interferon induced protein 44 like)
- IKZF3 (IKAROS family zinc finger 3)
- IL12B (interleukin 12B)
- IL21R (interleukin 21 receptor)
- IRF4 (interferon regulatory factor 4)
- IRF5 (interferon regulatory factor 5)
- ITGA4 (integrin subunit alpha 4)
- ITGB7 (integrin subunit beta 7)
- KLLN (killin, p53 regulated DNA replication inhibitor)
- LMNB1 (lamin B1)
- LTA (lymphotoxin alpha)
- MCM2 (minichromosome maintenance complex component 2)
- MCM3 (minichromosome maintenance complex component 3)
- MCM5 (minichromosome maintenance complex component 5)
- MCOLN2 (mucolipin TRP cation channel 2)
- MX1 (MX dynamin like GTPase 1)
- MYBL2 (MYB proto-oncogene like 2)
- MYL12BP2 (MYL12B pseudogene 2)
- NUP210 (nucleoporin 210)
- OAS2 (2'-5'-oligoadenylate synthetase 2)
- ORC1 (origin recognition complex subunit 1)
- P2RY10 (P2Y receptor family member 10)
- PAX5 (paired box 5)
- PIF1 (PIF1 5'-to-3' DNA helicase)
- PIK3R6 (phosphoinositide-3-kinase regulatory subunit 6)
- PLCG2 (phospholipase C gamma 2)
- PNOC (prepronociceptin)
- POLQ (DNA polymerase theta)
- POU2AF1 (POU class 2 homeobox associating factor 1)
- PUDP (pseudouridine 5'-phosphatase)
- RAD54B (RAD54 homolog B)
- RFC3 (replication factor C subunit 3)
- RRM2 (ribonucleotide reductase regulatory subunit M2)
- RUMY2 (RUMY family member 2)
- RUMY3 (RUMY family member 3)
- RUMY4 (RUMY family member 4)
- SLAMF1 (signaling lymphocytic activation molecule family member 1)
- SLAMF7 (SLAM family member 7)
- SNX25 (sorting nexin 25)
- SPIB (Spi-B transcription factor)
- SPN (sialophorin)
- STAT1 (signal transducer and activator of transcription 1)
- TCL1A (TCL1 family AKT coactivator A)
- TIFA (TRAF interacting protein with forkhead associated domain)
- TLR7 (toll like receptor 7)
- TNF (tumor necrosis factor)
- TNFRSF13B (TNF receptor superfamily member 13B)
- TNFRSF17 (TNF receptor superfamily member 17)
- TNFRSF8 (TNF receptor superfamily member 8)
- TNFSF11 (TNF superfamily member 11)
- TNFSF9 (TNF superfamily member 9)
- TSPAN33 (tetraspanin 33)
- TTF2 (transcription termination factor 2)
- USP18 (ubiquitin specific peptidase 18)
- VASH2 (vasohibin 2)
- VRK2 (VRK serine/threonine kinase 2)
- WDFY4 (WDFY family member 4)
- XRCC2 (X-ray repair cross complementing 2)
- ZWINT (ZW10 interacting kinetochore protein)
